# positive regulation of glomerulus development

Organism: Macaca mulatta
Source: Gene Ontology annotations
Aspect: biological process
Evidence codes: IEA electronic annotation

Any process that increases the rate, frequency or extent of glomerulus development, the progression of the glomerulus over time from its initial formation until its mature state. The glomerulus is a capillary tuft surrounded by Bowman's capsule in nephrons of the vertebrate kidney.

Genes annotated directly (1):
- NOG (noggin): involved in, IEA

Identifier: GO:0090193
Parent terms: is a positive regulation of kidney development; is a regulation of glomerulus development
Regulates: positively regulates glomerulus development
